Organism: Homo sapiens
Source: Human Protein Atlas (part 3 of 4)

Genes, continued:
- NAA10: (potential, p 1.66e-4)
- NAA15 (N-alpha-acetyltransferase 15, NatA auxiliary subunit): (potential, p 2.30e-6)
- NAA25: (potential, p 1.29e-5)
- NAA40: (potential, p 1.03e-7)
- NAB2: (potential, p 7.98e-4)
- NABP1: (potential, p 9.22e-4)
- NABP2: (potential, p 3.43e-7)
- NACA: (validated, p 1.27e-5)
- NADSYN1: (potential, p 7.02e-6)
- NAE1: (validated, p 1.35e-11)
- NAGK: (potential, p 5.56e-4)
- NAGPA: (potential, p 4.93e-4)
- NANP: (potential, p 1.96e-5)
- NANS: (validated, p 4.01e-6)
- NAP1L1 (nucleosome assembly protein 1 like 1): (validated, p 1.20e-8)
- NAPB: (potential, p 5.45e-4)
- NARF: (potential, p 5.60e-4)
- NARS1: (potential, p 9.02e-7)
- NASP: (potential, p 5.02e-7)
- NAT10: (potential, p 3.48e-9)
- NAT9: (validated, p 1.02e-6)
- NAXE: (potential, p 5.02e-4)
- NBAS: (potential, p 6.83e-4)
- NBEAL2: (potential, p 4.15e-4)
- NBN: (potential, p 6.03e-4)
- NCAPD2: (validated, p 1.36e-7)
- NCAPG: (validated, p 8.17e-6)
- NCAPG2: (validated, p 1.60e-5)
- NCAPH (non-SMC condensin I complex subunit H): (validated, p 4.18e-6)
- NCAPH2: (validated, p 3.67e-4)
- NCBP2: (validated, p 1.28e-7)
- NCBP2AS2: (potential, p 7.04e-5)
- NCDN: (potential, p 2.56e-6)
- NCF2: (potential, p 3.03e-5)
- NCKAP5L: (potential, p 7.70e-6)
- NCKIPSD: (potential, p 4.98e-4)
- NCLN: (validated, p 1.47e-6)
- NCOA5: (validated, p 4.51e-6)
- NCOA6: (potential, p 7.25e-4)
- NDC1: (potential, p 3.13e-8)
- NDC80: (validated, p 4.20e-7)
- NDE1: (potential, p 2.57e-5)
- NDRG3: (potential, p 1.41e-4)
- NDUFAF2: (validated, p 2.83e-5)
- NDUFAF7: (potential, p 5.12e-5)
- NDUFB3: (validated, p 1.52e-4)
- NDUFS3: (validated, p 6.05e-4)
- NDUFS5 (NADH:ubiquinone oxidoreductase subunit S5): (potential, p 4.75e-4)
- NECAP2: (potential, p 1.67e-5)
- NEDD1: (potential, p 2.27e-4)
- NEIL3: (validated, p 6.86e-8)
- NEK2: (validated, p 1.06e-6)
- NEK6: (potential, p 7.28e-4)
- NELFCD: (potential, p 1.42e-4)
- NEMP1: (potential, p 2.58e-5)
- NET1: (potential, p 5.63e-5)
- NEURL2: (potential, p 2.86e-4)
- NEURL3: (potential, p 4.56e-4)
- NFATC2IP: (potential, p 5.12e-4)
- NFKBIE: (potential, p 2.62e-4)
- NFYC: (potential, p 8.68e-7)
- NHEJ1 (non-homologous end joining factor 1): (potential, p 9.92e-5)
- NHERF1: (validated, p 4.49e-6)
- NHP2: (validated, p 1.06e-5)
- NHSL3 (NHS like 3): (validated, p 4.78e-6)
- NIF3L1: (validated, p 1.89e-5)
- NIFK: (potential, p 1.52e-7)
- NIP7 (nucleolar pre-rRNA processing protein NIP7): (potential, p 9.87e-4)
- NIPAL3: (potential, p 9.39e-5)
- NKAP: (validated, p 5.18e-5)
- NKAPD1: (potential, p 1.35e-4)
- NKIRAS2: (validated, p 2.71e-4)
- NKTR: (potential, p 5.34e-4)
- NLE1: (validated, p 2.28e-7)
- NLN: (potential, p 3.62e-4)
- NME1: (validated, p 3.55e-8)
- NME2: (validated, p 4.23e-4)
- NME6 (NME/NM23 nucleoside diphosphate kinase 6): (validated, p 4.54e-8)
- NME7 (NME/NM23 family member 7): (potential, p 1.92e-5)
- NOB1: (potential, p 5.32e-5)
- NOL10: (validated, p 2.63e-7)
- NOL12: (potential, p 2.22e-5)
- NOL3: (potential, p 5.00e-4)
- NOL6: (potential, p 1.76e-9)
- NOL9: (potential, p 4.09e-8)
- NONO: (validated, p 3.83e-4)
- NOP10: (validated, p 4.90e-4)
- NOP16: (validated, p 3.41e-4)
- NOP2: (potential, p 1.62e-6)
- NOP56 (NOP56 ribonucleoprotein): (validated, p 4.94e-11)
- NOP58: (validated, p 3.75e-7)
- NOSIP: (potential, p 8.35e-4)
- NPAS2: (potential, p 3.43e-5)
- NPC1 (NPC intracellular cholesterol transporter 1): (validated, p 8.00e-8)
- NPC2: (potential, p 2.36e-5)
- NPEPPS: (potential, p 7.82e-5)
- NPHP1: (potential, p 1.92e-4)
- NPHP3: (potential, p 3.22e-4)
- NPL: (potential, p 6.22e-4)
- NPLOC4: (potential, p 2.92e-8)
- NPM1: (validated, p 2.17e-6)
- NPRL2: (potential, p 8.18e-5)
- NQO1: (potential, p 8.10e-4)
- NR2C2AP: (potential, p 1.12e-4)
- NR6A1: (validated, p 6.21e-5)
- NRAS: (validated, p 1.92e-6)
- NRBP1: (validated, p 1.59e-5)
- NRDC: (potential, p 7.37e-7)
- NRF1: (potential, p 6.21e-4)
- NSD2: (potential, p 5.97e-4)
- NSDHL: (validated, p 4.65e-4)
- NSFL1C: (potential, p 2.26e-4)
- NSMAF: (potential, p 8.73e-4)
- NSMCE2: (potential, p 8.49e-4)
- NSUN4: (potential, p 1.58e-4)
- NSUN5: (potential, p 1.81e-7)
- NT5C: (potential, p 5.31e-5)
- NT5C2: (potential, p 7.91e-5)
- NT5C3A: (potential, p 3.96e-4)
- NT5C3B: (potential, p 3.61e-6)
- NT5DC2: (potential, p 3.88e-5)
- NT5DC3: (validated, p 7.99e-6)
- NTAQ1: (potential, p 7.54e-4)
- NTPCR: (potential, p 5.81e-4)
- NUCLEOLIN: (validated, p 2.59e-7)
- NUDC: (validated, p 9.27e-8)
- NUDCD1: (validated, p 3.51e-7)
- NUDT1: (validated, p 3.28e-4)
- NUDT16: (potential, p 5.21e-4)
- NUDT17: (potential, p 4.42e-4)
- NUDT21: (potential, p 4.79e-4)
- NUDT5: (potential, p 1.44e-4)
- NUF2: (validated, p 2.44e-6)
- NUP107: (potential, p 1.93e-6)
- NUP155: (potential, p 6.12e-4)
- NUP188: (potential, p 9.41e-4)
- NUP210: (potential, p 1.04e-5)
- NUP37: (validated, p 4.01e-6)
- NUP42: (potential, p 6.94e-5)
- NUP43: (potential, p 1.18e-7)
- NUP50: (potential, p 6.78e-4)
- NUP54: (potential, p 2.22e-4)
- NUP62: (potential, p 5.10e-5)
- NUP85: (validated, p 5.16e-7)
- NUP93: (potential, p 8.53e-6)
- NUSAP1: (validated, p 4.10e-4)
- NUTF2 (nuclear transport factor 2): (validated, p 1.21e-4)
- NXPH4 (neurexophilin 4): (potential, p 1.41e-4)
- NXT1: (potential, p 5.03e-4)
- OAZ1: (potential, p 7.29e-6)
- OBI1: (potential, p 6.85e-4)
- ODC1: (potential, p 8.50e-5)
- OGFOD1: (potential, p 5.34e-5)
- OGFRL1: (potential, p 1.71e-4)
- OGG1: (potential, p 3.43e-8)
- OGT: (potential, p 1.02e-4)
- OIP5: (validated, p 3.46e-4)
- OLA1: (validated, p 1.35e-9)
- OLFML2B: (potential, p 1.55e-4)
- OMA1: (potential, p 7.51e-5)
- OPA3: (potential, p 8.27e-4)
- OPHN1: (potential, p 8.67e-4)
- OPN3: (potential, p 1.11e-4)
- OPTN: (potential, p 1.45e-4)
- ORC1: (validated, p 7.35e-6)
- ORC4: (potential, p 9.72e-4)
- ORC5: (potential, p 1.10e-4)
- ORC6: (validated, p 2.22e-8)
- ORMDL2: (validated, p 5.07e-4)
- OSBP2: (potential, p 9.14e-5)
- OSBPL3: (potential, p 6.93e-4)
- OSGIN2: (potential, p 1.80e-5)
- OST4: (validated, p 2.25e-5)
- OXCT1: (potential, p 3.00e-4)
- P2RX4: (potential, p 3.43e-5)
- P3H1: (potential, p 1.87e-6)
- P4HA2: (potential, p 9.38e-4)
- PA2G4: (validated, p 2.74e-6)
- PABPC4: (validated, p 4.56e-6)
- PABPN1: (potential, p 8.65e-4)
- PACC1: (potential, p 4.01e-5)
- PACS2: (potential, p 2.09e-4)
- PACSIN2: (potential, p 2.88e-4)
- PAEP: (potential, p 1.95e-6)
- PAF1: (potential, p 3.38e-4)
- PAFAH1B3: (validated, p 7.69e-5)
- PAGE1: (potential, p 5.33e-7)
- PAGE2: (potential, p 6.88e-4)
- PAGE2B: (potential, p 9.68e-4)
- PAICS: (potential, p 1.57e-5)
- PAIP1: (potential, p 9.33e-7)
- PAK1IP1: (validated, p 6.64e-9)
- PAK4: (potential, p 3.46e-4)
- PALB2: (potential, p 5.51e-4)
- PANK2: (potential, p 1.71e-6)
- PAPOLA: (potential, p 9.97e-4)
- PAPSS1: (potential, p 2.45e-7)
- PAQR7: (potential, p 1.12e-4)
- PARD3: (validated, p 1.07e-4)
- PARD6B: (potential, p 1.44e-4)
- PARG: (potential, p 9.52e-5)
- PARL: (potential, p 4.80e-4)
- PARP12: (potential, p 5.26e-4)
- PARP2: (validated, p 1.10e-4)
- PARPBP: (potential, p 1.64e-5)
- PARS2: (potential, p 1.16e-4)
- PASK: (potential, p 5.76e-4)
- PAXBP1 (PAX3 and PAX7 binding protein 1): (potential, p 9.15e-4)
- PBDC1: (potential, p 4.15e-4)
- PBK: (validated, p 7.03e-6)
- PCBP2: (validated, p 3.83e-5)
- PCDH1: (validated, p 2.07e-4)
- PCED1A: (potential, p 7.37e-4)
- PCID2: (validated, p 4.29e-4)
- PCLAF: (potential, p 1.08e-5)
- PCMT1: (validated, p 6.85e-6)
- PCNP: (potential, p 6.49e-6)
- PCSK9: (potential, p 1.70e-4)
- PCYT1A: (potential, p 2.18e-4)
- PDAP1: (validated, p 1.72e-4)
- PDCD10: (potential, p 4.54e-4)
- PDCD11: (potential, p 3.06e-4)
- PDCD2: (validated, p 2.08e-9)
- PDCD5 (programmed cell death 5): (validated, p 2.76e-6)
- PDCD6: (potential, p 5.78e-6)
- PDCL3 (phosducin like 3): (validated, p 1.92e-4)
- PDE6B: (potential, p 3.03e-4)
- PDE6D: (potential, p 1.20e-4)
- PDE7A: (potential, p 1.56e-4)
- PDHA1: (potential, p 8.63e-4)
- PDIA6: (validated, p 1.13e-7)
- PDK3: (potential, p 1.80e-4)
- PDRG1: (validated, p 1.52e-7)
- PDSS1: (validated, p 7.04e-6)
- PEDS1: (potential, p 4.97e-4)
- PEF1: (validated, p 2.77e-5)
- PELP1: (potential, p 3.69e-4)
- PES1 (pescadillo ribosomal biogenesis factor 1): (validated, p 8.03e-10)
- PET117: (validated, p 2.82e-7)
- PFAS: (potential, p 2.72e-6)
- PFDN1: (potential, p 1.03e-5)
- PFDN2: (potential, p 4.54e-4)
- PFDN4: (validated, p 1.19e-6)
- PFDN5: (potential, p 3.75e-4)
- PFKFB4: (potential, p 2.53e-7)
- PFKP: (potential, p 3.15e-5)
- PFN1: (potential, p 4.47e-4)
- PFN2: (validated, p 1.00e-7)
- PGAM5: (validated, p 7.88e-7)
- PGAP2: (potential, p 9.93e-4)
- PGBD1: (potential, p 1.40e-4)
- PGBD2: (potential, p 5.76e-4)
- PGD: (validated, p 7.01e-5)
- PGF: (potential, p 3.18e-4)
- PGK1: (potential, p 6.75e-4)
- PHC2: (validated, p 2.57e-8)
- PHF10: (potential, p 1.11e-4)
- PHF13: (validated, p 1.08e-4)
- PHF19: (validated, p 2.76e-5)
- PHF21A: (potential, p 9.31e-6)
- PHF23: (potential, p 9.48e-4)
- PHF5A: (validated, p 8.83e-9)
- PHF6: (potential, p 2.49e-4)
- PHKA2: (potential, p 3.95e-6)
- PHLDA2: (potential, p 6.98e-5)
- PHOSPHO2: (potential, p 9.29e-6)
- PIAS3: (potential, p 5.83e-4)
- PIERCE2: (potential, p 4.63e-6)
- PIF1: (validated, p 4.70e-4)
- PIGC (phosphatidylinositol glycan anchor biosynthesis class C): (potential, p 7.00e-4)
- PIGF: (validated, p 8.08e-6)
- PIGK: (potential, p 3.49e-4)
- PIGU: (validated, p 2.71e-8)
- PIGX: (validated, p 5.88e-5)
- PIK3C3: (potential, p 5.04e-4)
- PIN4: (potential, p 8.65e-4)
- PIP4K2A (phosphatidylinositol-5-phosphate 4-kinase type 2 alpha): (potential, p 8.14e-4)
- PIP4P2: (potential, p 7.96e-4)
- PITHD1: (potential, p 3.23e-4)
- PJA1: (potential, p 3.14e-4)
- PKDCC: (potential, p 1.09e-5)
- PKIB: (validated, p 5.91e-8)
- PKM: (potential, p 7.67e-6)
- PKMYT1: (validated, p 3.35e-4)
- PKNOX1: (potential, p 6.87e-7)
- PLAGL2: (potential, p 6.49e-4)
- PLAUR: (potential, p 4.24e-5)
- PLBD1: (potential, p 3.85e-7)
- PLCB1 (phospholipase C beta 1): (validated, p 1.64e-5)
- PLCB3: (potential, p 1.67e-4)
- PLCG1: (potential, p 8.79e-4)
- PLEKHA4: (potential, p 5.83e-4)
- PLEKHA8: (potential, p 4.48e-4)
- PLEKHM2: (potential, p 1.08e-8)
- PLIN3: (validated, p 7.88e-5)
- PLK1: (validated, p 1.32e-7)
- PLK4: (validated, p 4.39e-5)
- PLOD1: (validated, p 2.13e-4)
- PLOD2: (validated, p 3.09e-9)
- PLP2: (potential, p 3.69e-4)
- PLXNA1: (potential, p 1.92e-5)
- PMF1-BGLAP: (potential, p 5.03e-4)
- PMFBP1: (potential, p 9.31e-4)
- PMS1: (potential, p 1.22e-4)
- PNCK (pregnancy up-regulated nonubiquitous CaM kinase): (validated, p 3.90e-4)
- PNKP: (potential, p 3.09e-4)
- PNMA1: (potential, p 1.08e-4)
- PNO1: (validated, p 4.59e-8)
- PNP: (potential, p 9.25e-4)
- PNRC2 (proline rich nuclear receptor coactivator 2): (potential, p 1.32e-4)
- POC1A: (validated, p 8.40e-5)
- POC5 (POC5 centriolar protein): (potential, p 3.32e-12)
- POF1B: (potential, p 7.56e-5)
- POFUT2: (potential, p 1.79e-5)
- POGK: (potential, p 3.33e-4)
- POGLUT3: (potential, p 2.22e-4)
- POLA2: (validated, p 1.26e-7)
- POLD1: (validated, p 7.56e-6)
- POLD2: (validated, p 8.75e-6)
- POLE2: (validated, p 2.63e-4)
- POLE3: (validated, p 9.31e-5)
- POLE4: (validated, p 8.82e-4)
- POLG2 (DNA polymerase gamma 2, accessory subunit): (validated, p 8.18e-5)
- POLK: (potential, p 1.05e-4)
- POLR1A: (potential, p 1.35e-5)
- POLR1D: (validated, p 5.00e-4)
- POLR1E: (potential, p 5.86e-4)
- POLR1F: (potential, p 3.50e-4)
- POLR1G: (potential, p 5.64e-7)
- POLR2D: (potential, p 7.05e-5)
- POLR2G: (validated, p 6.93e-6)
- POLR2H (RNA polymerase II, I and III subunit H): (validated, p 2.23e-5)
- POLR2J (RNA polymerase II subunit J): (validated, p 8.37e-4)
- POLR2L (RNA polymerase II, I and III subunit L): (potential, p 1.75e-6)
- POLR3A: (potential, p 7.06e-6)
- POLR3C: (potential, p 5.09e-5)
- POLR3F: (potential, p 2.87e-8)
- POLR3G: (potential, p 5.11e-5)
- POLR3H: (potential, p 1.56e-4)
- POMGNT1 (protein O-linked mannose N-acetylglucosaminyltransferase 1 (beta 1,2-)): (potential, p 2.44e-4)
- POMGNT2: (potential, p 8.67e-5)
- POMP: (validated, p 1.31e-6)
- POMT2: (potential, p 4.55e-4)
- POP1: (potential, p 1.17e-5)
- POP7: (validated, p 5.35e-7)
- PORCN: (potential, p 3.08e-5)
- POU2F1: (potential, p 5.26e-4)
- PPARD: (potential, p 4.54e-4)
- PPARG: (validated, p 8.15e-7)
- PPAT: (potential, p 4.85e-9)
- PPCS: (potential, p 1.15e-4)
- PPFIA3: (potential, p 8.22e-6)
- PPHLN1: (potential, p 3.43e-5)
- PPIA: (validated, p 1.91e-5)
- PPIE: (potential, p 1.63e-4)
- PPIG: (potential, p 5.63e-4)
- PPIH: (validated, p 3.14e-7)
- PPIL1: (validated, p 4.70e-8)
- PPM1G: (validated, p 2.30e-7)
- PPM1N: (potential, p 7.02e-4)
- PPP1CB: (potential, p 2.23e-6)
- PPP1CC: (validated, p 5.40e-7)
- PPP1R12C: (potential, p 1.30e-4)
- PPP1R13L: (potential, p 1.75e-4)
- PPP1R14B: (validated, p 1.19e-7)
- PPP1R15A: (potential, p 1.53e-4)
- PPP1R37: (potential, p 1.95e-5)
- PPP1R7: (validated, p 1.84e-5)
- PPP1R8: (validated, p 6.44e-7)
- PPP2CB: (potential, p 1.62e-4)
- PPP2R1A: (validated, p 1.94e-5)
- PPP2R2C: (potential, p 3.57e-4)
- PPP2R5B: (potential, p 4.49e-6)
- PPP2R5E: (potential, p 3.96e-5)
- PPP4C: (validated, p 4.87e-4)
- PPP5C: (potential, p 1.55e-5)
- PPP6R1: (potential, p 6.84e-5)
- PPT1: (potential, p 3.26e-9)
- PPWD1: (potential, p 3.52e-4)
- PRAF2: (potential, p 3.43e-6)
- PRC1: (validated, p 7.19e-5)
- PRCC: (potential, p 7.90e-5)
- PRDM15: (potential, p 9.35e-5)
- PRDM4: (potential, p 4.99e-4)
- PRDX1: (potential, p 3.64e-7)
- PRDX4 (peroxiredoxin 4): (potential, p 5.53e-4)
- PRDX5: (validated, p 9.83e-5)
- PRELID1: (validated, p 2.05e-4)
- PRELID2: (potential, p 4.76e-6)
- PRELID3B: (potential, p 2.43e-4)
- PREP: (potential, p 3.17e-5)
- PRIM1: (validated, p 2.45e-6)
- PRIM2: (validated, p 2.28e-5)
- PRKAA2: (potential, p 2.80e-4)
- PRKACB: (potential, p 6.48e-5)
- PRKAG1: (validated, p 5.93e-7)
- PRKAR2A: (potential, p 1.12e-4)
- PRKDC: (potential, p 1.20e-4)
- PRKRA: (potential, p 1.03e-6)
- PRMT1: (validated, p 9.68e-7)
- PRMT2: (potential, p 3.64e-5)
- PRMT3: (potential, p 8.83e-5)
- PRMT5: (validated, p 1.21e-5)
- PRMT6: (validated, p 4.80e-5)
- PRNP (prion protein (Kanno blood group)): (potential, p 4.78e-6)
- PRPF18: (potential, p 9.16e-8)
- PRPF19: (validated, p 4.14e-6)
- PRPF3: (potential, p 2.60e-6)
- PRPF31: (potential, p 1.73e-5)
- PRPF38A: (potential, p 2.76e-5)
- PRPF38B: (potential, p 4.04e-4)
- PRPF40B: (potential, p 1.04e-5)
- PRPF6 (pre-mRNA processing factor 6): (potential, p 3.16e-4)
- PRR11: (validated, p 3.80e-7)
- PRR13: (validated, p 2.71e-5)
- PRR19: (validated, p 1.46e-4)
- PRR7: (validated, p 3.63e-4)
- PRXL2B: (potential, p 7.59e-4)
- PSAP: (potential, p 8.91e-4)
- PSEN1: (potential, p 2.07e-5)
- PSENEN: (potential, p 5.95e-5)
- PSMA1: (potential, p 3.72e-7)
- PSMA2: (potential, p 3.30e-4)
- PSMA3: (potential, p 2.41e-5)
- PSMA7: (validated, p 9.41e-6)
- PSMB2: (potential, p 2.02e-6)
- PSMB4: (potential, p 4.22e-4)
- PSMB5: (validated, p 7.07e-6)
- PSMC1: (potential, p 5.60e-6)
- PSMC3IP: (validated, p 8.30e-5)
- PSMC4: (potential, p 3.16e-5)
- PSMC5: (validated, p 7.56e-4)
- PSMC6: (potential, p 3.60e-4)
- PSMD1: (validated, p 3.12e-7)
- PSMD11: (validated, p 3.33e-5)
- PSMD12: (potential, p 3.22e-4)
- PSMD13: (potential, p 2.30e-6)
- PSMD14: (validated, p 1.52e-8)
- PSMD2: (potential, p 9.10e-6)
- PSMD6: (potential, p 9.56e-5)
- PSMD7: (potential, p 2.31e-4)
- PSME3: (validated, p 6.60e-4)
- PSME3IP1: (potential, p 5.36e-4)
- PSMF1: (potential, p 7.99e-4)
- PSMG3: (validated, p 5.89e-5)
- PSMG4: (potential, p 4.59e-4)
- PSPH: (validated, p 3.61e-4)
- PSRC1: (validated, p 2.57e-11)
- PTBP1: (potential, p 1.88e-5)
- PTBP2: (potential, p 7.07e-5)
- PTCD1: (validated, p 7.28e-5)
- PTDSS2: (validated, p 2.24e-5)
- PTGES2: (potential, p 5.49e-4)
- PTGES3: (validated, p 1.12e-4)
- PTMA: (validated, p 2.49e-5)
- PTOV1: (potential, p 4.79e-4)
- PTP4A2: (validated, p 4.67e-7)
- PTPMT1: (validated, p 2.42e-4)
- PTPRF: (potential, p 2.48e-5)
- PTRH2: (validated, p 1.66e-5)
- PTTG1: (validated, p 3.52e-8)
- PUDP: (potential, p 7.23e-4)
- PUM1: (potential, p 1.09e-4)
- PUM3: (potential, p 1.28e-6)
- PUS1: (validated, p 2.35e-8)
- PUS7: (validated, p 1.70e-6)
- PUS7L: (potential, p 7.68e-4)
- PUSL1: (validated, p 2.07e-4)
- PWP1: (validated, p 5.29e-6)
- PXN: (potential, p 4.83e-5)
- PYCR1: (potential, p 9.49e-4)
- PYCR3 (pyrroline-5-carboxylate reductase 3): (potential, p 2.52e-4)
- PYGB: (potential, p 1.08e-4)
- PYGO2: (potential, p 3.27e-6)
- PYM1: (potential, p 2.70e-5)
- QRSL1: (potential, p 1.50e-4)
- QSER1: (potential, p 9.42e-5)
- QTGAL: (potential, p 1.13e-7)
- QTMAN: (potential, p 4.43e-6)
- QTRT2: (potential, p 2.54e-4)
- R3HCC1L: (potential, p 5.00e-4)
- RAB10: (validated, p 2.75e-5)
- RAB11FIP3: (potential, p 1.69e-5)
- RAB13: (potential, p 1.98e-4)
- RAB15: (validated, p 7.51e-5)
- RAB22A: (potential, p 7.67e-4)
- RAB24: (potential, p 6.70e-5)
- RAB29: (potential, p 2.55e-4)
- RAB32: (potential, p 4.81e-10)
- RAB35: (potential, p 6.70e-5)
- RAB3IL1: (validated, p 1.68e-6)
- RAB3IP: (potential, p 8.06e-4)
- RAB40C: (potential, p 1.89e-4)
- RAB42: (potential, p 7.74e-5)
- RAB5IF: (potential, p 4.41e-7)
- RAB6A: (potential, p 8.93e-4)
- RAB7A: (validated, p 6.33e-7)
- RABGGTB: (potential, p 2.57e-4)
- RABIF: (potential, p 2.60e-4)
- RABL2B (RAB, member of RAS oncogene family like 2B): (potential, p 6.36e-4)
- RAC1: (validated, p 1.12e-5)
- RACGAP1: (validated, p 2.74e-6)
- RACK1: (potential, p 7.47e-9)
- RAD1: (potential, p 1.63e-4)
- RAD18: (potential, p 1.21e-4)
- RAD23A: (validated, p 2.58e-4)
- RAD51: (validated, p 1.92e-4)
- RAD51AP1: (validated, p 3.36e-4)
- RAD51C: (validated, p 2.22e-5)
- RAD51D: (potential, p 1.87e-4)
- RAD54B: (potential, p 2.75e-6)
- RAD54L: (validated, p 1.99e-5)
- RAE1: (validated, p 6.13e-7)
- RALA: (validated, p 2.74e-5)
- RAN (RAN, member RAS oncogene family): (validated, p 1.96e-10)
- RANBP1: (validated, p 1.24e-9)
- RANGAP1: (potential, p 1.44e-4)
- RAP1A: (potential, p 3.01e-6)
- RAP1GAP: (potential, p 1.09e-5)
- RAP1GDS1: (potential, p 3.86e-4)
- RAP2A: (potential, p 1.35e-4)
- RAP2B: (potential, p 1.24e-4)
- RARS1: (potential, p 4.48e-7)
- RASSF1: (potential, p 6.04e-4)
- RASSF7 (Ras association domain family member 7): (potential, p 5.46e-4)
- RBBP6: (potential, p 4.87e-4)
- RBBP7: (potential, p 1.13e-4)
- RBCK1: (potential, p 1.34e-5)
- RBFA: (potential, p 6.94e-6)
- RBL1: (potential, p 2.40e-4)
- RBM10 (RNA binding motif protein 10): (potential, p 1.60e-4)
- RBM14: (potential, p 1.13e-5)
- RBM15: (potential, p 2.66e-4)
- RBM15B: (validated, p 8.82e-4)
- RBM17: (validated, p 8.41e-8)
- RBM19: (potential, p 6.39e-6)
- RBM28: (potential, p 8.97e-6)
- RBM4: (validated, p 3.13e-6)
- RBM42: (validated, p 3.18e-4)
- RBM45: (potential, p 9.88e-6)
- RBM48: (potential, p 2.07e-4)
- RBM8A: (potential, p 5.80e-6)
- RBMX: (potential, p 9.37e-4)
- RBMX2: (validated, p 7.08e-5)
- RBX1: (validated, p 3.75e-5)
- RCAN3: (potential, p 1.38e-4)
- RCC1: (validated, p 8.45e-8)
- RCC1L: (potential, p 4.94e-5)
- RCC2 (regulator of chromosome condensation 2): (validated, p 3.28e-7)
- RCN1: (potential, p 7.97e-4)
- RCN2: (validated, p 9.27e-5)
- RCN3: (potential, p 9.55e-4)
- RECQL4: (validated, p 3.86e-4)
- RECQL5: (potential, p 1.24e-4)
- REEP4: (potential, p 1.61e-6)
- RELA: (potential, p 9.99e-4)
- RELT (RELT TNF receptor): (potential, p 5.88e-5)
- RERE: (potential, p 2.81e-4)
- RETREG2: (potential, p 1.86e-4)
- REXO2: (potential, p 3.83e-4)
- REXO4: (validated, p 8.14e-11)
- RFC2 (replication factor C subunit 2): (validated, p 2.96e-5)
- RFC4: (validated, p 2.00e-6)
- RFESD: (potential, p 1.63e-6)
- RFT1: (validated, p 9.13e-5)
- RGL1: (potential, p 8.28e-5)
- RGS19: (potential, p 6.12e-4)
- RGS2: (potential, p 8.80e-4)
- RGS3: (potential, p 2.68e-4)
- RHEB: (potential, p 5.84e-6)
- RHNO1: (potential, p 2.14e-5)
- RHOA: (validated, p 2.85e-4)
- RHOC: (validated, p 2.90e-4)
- RHOF (ras homolog family member F, filopodia associated): (potential, p 9.02e-4)
- RHOG: (potential, p 8.47e-4)
- RHOQ: (potential, p 1.55e-4)
- RHOXF2B: (potential, p 6.50e-4)
- RIC8A: (potential, p 1.99e-8)
- RIMOC1: (potential, p 8.05e-4)
- RIOK1: (potential, p 5.37e-4)
- RIT1: (potential, p 3.75e-7)
- RITA1: (potential, p 3.14e-4)
- RLF: (potential, p 8.88e-5)
- RMI1 (RecQ mediated genome instability 1): (validated, p 9.39e-4)
- RMI2: (validated, p 3.66e-6)
- RMND5B: (potential, p 2.45e-4)
- RMP24: (validated, p 2.49e-7)
- RNASE10: (potential, p 9.50e-4)
- RNASE2: (potential, p 5.59e-4)
- RNASEH2A: (validated, p 3.49e-5)
- RNASEH2C: (potential, p 9.13e-4)
- RNF10: (potential, p 1.20e-4)
- RNF115: (potential, p 4.27e-4)
- RNF121: (potential, p 5.51e-4)
- RNF141: (potential, p 1.65e-4)
- RNF144A: (potential, p 1.73e-4)
- RNF145: (potential, p 3.92e-5)
- RNF19B: (potential, p 6.11e-6)
- RNF2: (potential, p 3.67e-4)
- RNF208: (potential, p 5.14e-4)
- RNF214: (potential, p 3.63e-4)
- RNF216: (validated, p 2.43e-4)
- RNF220 (ring finger protein 220): (validated, p 7.69e-5)
- RNF229: (potential, p 3.82e-4)
- RNF24: (potential, p 1.06e-5)
- RNF25: (potential, p 1.23e-5)
- RNF26: (validated, p 7.10e-5)
- RNF34: (potential, p 5.58e-10)
- RNF40: (potential, p 1.72e-4)
- RNF44: (potential, p 9.92e-5)
- RNF7 (ring finger protein 7): (validated, p 1.49e-5)
- RNF8: (validated, p 1.14e-4)
- RNGTT: (potential, p 3.33e-4)
- RNPEPL1: (potential, p 3.14e-4)
- RNPS1: (validated, p 9.14e-4)
- ROBO1: (potential, p 5.19e-4)
- RP2: (potential, p 6.72e-4)
- RP9: (validated, p 1.34e-4)
- RPA1: (validated, p 1.08e-5)
- RPA2: (potential, p 4.49e-4)
- RPA3: (validated, p 9.62e-5)
- RPAP3: (potential, p 8.42e-6)
- RPE: (validated, p 8.73e-5)
- RPF1: (potential, p 1.10e-7)
- RPF2: (validated, p 3.69e-6)
- RPGRIP1L: (potential, p 8.49e-4)
- RPIA: (validated, p 2.30e-5)
- RPL12: (potential, p 3.53e-4)
- RPL15: (validated, p 1.03e-5)
- RPL17: (validated, p 3.71e-4)
- RPL18: (validated, p 3.61e-5)
- RPL18A: (validated, p 1.22e-4)
- RPL19: (validated, p 1.05e-4)
- RPL21: (validated, p 1.67e-4)
- RPL23: (validated, p 6.01e-5)
- RPL23A: (validated, p 1.03e-5)
- RPL24: (validated, p 1.91e-4)
- RPL26L1: (validated, p 4.19e-4)
- RPL27: (validated, p 3.65e-5)
- RPL27A: (validated, p 9.54e-5)
- RPL29: (validated, p 9.91e-5)
- RPL32: (validated, p 6.49e-5)
- RPL35: (validated, p 9.57e-5)
- RPL35A: (validated, p 1.82e-5)
- RPL38: (validated, p 2.71e-4)
- RPL5: (validated, p 6.36e-6)
- RPL6: (validated, p 4.29e-5)
- RPL7A: (validated, p 8.69e-4)
- RPL7L1: (potential, p 1.37e-4)
- RPL8: (validated, p 5.00e-4)
- RPLP0: (validated, p 6.53e-5)
- RPLP2: (validated, p 4.00e-5)
- RPN1: (validated, p 1.61e-5)
- RPN2: (validated, p 1.94e-4)
- RPP30: (potential, p 1.15e-4)
- RPP38: (potential, p 3.01e-4)
- RPP40 (ribonuclease P/MRP subunit p40): (potential, p 1.40e-4)
- RPRD1A (regulation of nuclear pre-mRNA domain containing 1A): (validated, p 1.33e-4)
- RPS11: (potential, p 8.11e-4)
- RPS12: (validated, p 1.71e-4)
- RPS13: (validated, p 1.32e-5)
- RPS14 (ribosomal protein S14): (validated, p 1.53e-6)
- RPS15: (validated, p 8.21e-4)
- RPS19BP1 (ribosomal protein S19 binding protein 1): (potential, p 1.12e-4)
- RPS2: (validated, p 6.20e-6)
- RPS21: (validated, p 2.97e-6)
- RPS23: (validated, p 9.16e-5)
- RPS27A: (validated, p 3.91e-4)
- RPS3A: (potential, p 4.66e-4)
- RPS5: (validated, p 1.28e-5)
- RPS6: (potential, p 8.93e-4)
- RPS6KA4: (potential, p 7.75e-5)
- RPS7 (ribosomal protein S7): (validated, p 1.28e-4)
- RPS8: (validated, p 6.46e-7)
- RPUSD1: (validated, p 9.41e-6)
- RPUSD3: (validated, p 2.28e-5)
- RPUSD4: (validated, p 7.75e-6)
- RRAGC: (potential, p 3.08e-9)
- RRAS2: (potential, p 4.94e-4)
- RRM2 (ribonucleotide reductase regulatory subunit M2): (validated, p 4.94e-7)
- RRP1: (potential, p 9.45e-5)
- RRP12: (potential, p 8.08e-9)
- RRP15: (potential, p 2.15e-4)
- RRP36: (potential, p 4.98e-5)
- RRP7A: (validated, p 2.16e-5)
- RRP9: (validated, p 2.17e-4)
- RSPH14: (potential, p 5.22e-5)
- RSU1: (potential, p 4.30e-5)
- RTCA (RNA 3'-terminal phosphate cyclase): (potential, p 4.07e-6)
- RTCB: (potential, p 4.32e-4)
- RTF2 (replication termination factor 2): (potential, p 5.29e-7)
- RTL8A (retrotransposon Gag like 8A): (potential, p 6.74e-6)
- RTL8C (retrotransposon Gag like 8C): (potential, p 9.97e-5)
- RTN3: (validated, p 6.96e-9)
- RTRAF: (potential, p 1.22e-4)
- RUBCN: (potential, p 8.24e-4)
- RUFY3: (potential, p 3.87e-4)
- RUMY1: (potential, p 5.22e-5)
- RUMY2: (potential, p 2.93e-6)
- RUMY3: (potential, p 1.33e-5)
- RUMY4: (potential, p 6.76e-6)
- RUSC1: (potential, p 7.50e-6)
- RUVBL1: (validated, p 6.86e-10)
- RUVBL2: (validated, p 1.58e-6)
- RWDD1: (potential, p 7.48e-4)
- RXYLT1: (potential, p 1.34e-4)
- RYK: (potential, p 3.76e-4)
- S100A10: (potential, p 1.24e-4)
- S100A11: (potential, p 2.47e-5)
- S100A13: (potential, p 6.36e-4)
- S100A16: (potential, p 4.86e-6)
- S100A6: (potential, p 5.14e-4)
- S100A9: (potential, p 6.94e-6)
- S100PBP (S100P binding protein): (potential, p 2.69e-6)
- SAC3D1: (validated, p 1.40e-6)
- SACK1D: (validated, p 1.31e-5)
- SACK1G: (potential, p 8.65e-4)
- SAE1: (validated, p 1.62e-4)
- SAFB: (potential, p 3.36e-4)
- SAFB2 (scaffold attachment factor B2): (potential, p 3.49e-4)
- SAMD1: (potential, p 1.26e-6)
- SAMD10: (potential, p 5.33e-4)
- SAMD5: (potential, p 8.61e-5)
- SAMTOR: (potential, p 9.41e-6)
- SAP130: (potential, p 9.90e-6)
- SAP30: (validated, p 9.63e-9)
- SAP30BP: (potential, p 4.99e-6)
- SAPCD2: (potential, p 3.16e-7)
- SARS1: (potential, p 2.32e-4)
- SART3 (spliceosome associated factor 3, U4/U6 recycling protein): (potential, p 2.69e-4)
- SASS6: (validated, p 6.95e-5)
- SAYSD1: (potential, p 6.78e-4)
- SBF1: (potential, p 4.57e-4)
- SCAF1 (SR-related CTD associated factor 1): (potential, p 4.83e-5)
- SCAMP4: (potential, p 3.47e-7)
- SCLT1: (potential, p 4.82e-4)
- SCMH1: (potential, p 1.05e-4)
- SCML1: (potential, p 2.86e-4)
- SCML2: (validated, p 1.08e-4)
- SCNM1 (sodium channel modifier 1): (potential, p 2.23e-4)
- SCPEP1: (potential, p 5.18e-5)
- SCRN1: (potential, p 3.65e-4)
- SDAD1: (potential, p 2.50e-5)
- SDF2: (validated, p 5.36e-4)
- SDHAF2: (validated, p 1.15e-4)
- SEC13: (validated, p 6.70e-5)
- SEC22A: (potential, p 1.01e-5)
- SEC31A (SEC31 homolog A, COPII component): (potential, p 5.11e-4)
- SEC61A1: (potential, p 6.29e-5)
- SEC61A2: (potential, p 4.95e-4)
- SEC61G: (validated, p 4.80e-8)
- SELENOF: (potential, p 1.15e-5)
- SELENOH: (potential, p 5.44e-6)
- SELENOK: (potential, p 2.13e-4)
- SELENON: (potential, p 1.00e-5)
- SELENOT: (potential, p 3.87e-4)
- SEMA3F: (potential, p 5.63e-4)
- SEMA6A: (potential, p 1.94e-4)
- SENP1: (potential, p 2.89e-5)
- SEPHS1 (selenophosphate synthetase 1): (validated, p 1.78e-4)
- SEPTIN11: (potential, p 3.71e-5)
- SEPTIN2: (potential, p 4.07e-4)
- SEPTIN9: (potential, p 3.09e-6)
- SERBP1: (validated, p 3.83e-6)
- SERF1A (small EDRK-rich factor 1A): (potential, p 7.48e-4)
- SERINC2: (potential, p 2.15e-4)
- SERPINB6 (serpin family B member 6): (potential, p 2.43e-4)
- SERPINI1: (potential, p 7.05e-4)
- SESN2: (potential, p 7.48e-4)
- SESTD1: (potential, p 3.09e-4)
- SET: (validated, p 1.66e-4)
- SETMAR: (potential, p 1.40e-4)
- SF1: (potential, p 7.32e-6)
- SF3A1: (potential, p 9.79e-4)
- SF3A2: (validated, p 2.65e-5)
- SF3A3: (validated, p 3.95e-10)
- SF3B1: (potential, p 1.44e-5)
- SF3B2 (splicing factor 3b subunit 2): (potential, p 3.52e-5)
- SF3B4: (potential, p 5.20e-5)
- SF3B5: (validated, p 2.29e-4)
- SF3B6: (potential, p 4.95e-6)
- SFN: (validated, p 1.03e-5)
- SFPQ: (validated, p 5.59e-10)
- SFR1: (potential, p 3.12e-6)
- SFT2D1 (SFT2 domain containing 1): (potential, p 9.50e-7)
- SFT2D2: (potential, p 6.53e-4)
- SFXN3: (potential, p 6.24e-4)
- SGO1: (potential, p 3.79e-6)
- SGO2: (potential, p 1.28e-5)
- SGPP2: (potential, p 6.72e-4)
- SGTB: (potential, p 1.44e-4)
- SH2B2: (potential, p 9.58e-4)
- SH3BP5L: (potential, p 8.93e-4)
- SH3GL1: (potential, p 4.37e-5)
- SH3GLB1: (potential, p 1.34e-6)
- SH3PXD2B: (potential, p 2.31e-6)
- SHCBP1: (validated, p 1.84e-4)
- SHISA5: (potential, p 8.94e-4)
- SHKBP1: (potential, p 6.32e-4)
- SHLD1: (potential, p 4.75e-4)
- SHQ1: (validated, p 4.13e-4)

Gene class: Unfavorable prognostic genes in Liver Hepatocellular Carcinoma (TCGA)
